# establishment of endothelial blood-brain barrier

Organism: Mus musculus
Source: Gene Ontology annotations
Aspect: biological process
Evidence codes: IEA electronic annotation; IMP mutant phenotype; ISO sequence orthology

Establishment of the endothelial barrier between the blood and the brain. The endothelial cells in the brain capillaries are packed tightly together preventing the passage of most molecules from the blood into the brain. Only lipid soluble molecules or those that are actively transported can pass through the blood-brain barrier.

Genes annotated directly (3):
- Cldn3 (claudin 3): involved in, IMP (occurs in cerebral blood vessel) PMID:12734665
- Foxp3 (forkhead box P3): involved in, IEA
- Abcb1b (ATP-binding cassette, sub-family B member 1B): involved in, ISO

Identifier: GO:0014045
Synonyms: establishment of endothelial BBB; establishment of endothelial blood/brain barrier
Parent terms: is a establishment of blood-brain barrier; is a establishment of endothelial barrier
